Relations of Homo sapiens CPT2 in MSigDB transcription factor motif sets, through Pathway Commons

CPT2 has its expression controlled by ELK1; GABPA; GABPB1; GABPB2; SP1; STAT1.